# Hippocampal sclerosis

Organism: Homo sapiens
Source: Enrichr library DisGeNET
Set type: genes associated with a disease
Resource: https://www.disgenet.org

Genes (51):
- HCN2 (hyperpolarization activated cyclic nucleotide gated potassium and sodium channel 2)
- SOD1 (superoxide dismutase 1)
- HRES1 (HTLV-1 related endogenous sequence (pseudogene))
- TPPP (tubulin polymerization promoting protein)
- CDK5 (cyclin dependent kinase 5)
- PAG1 (phosphoprotein membrane anchor with glycosphingolipid microdomains 1)
- SCN1A (sodium voltage-gated channel alpha subunit 1)
- AQP4 (aquaporin 4)
- C20orf181 (chromosome 20 putative open reading frame 181)
- IGFALS (insulin like growth factor binding protein acid labile subunit)
- GRIN1 (glutamate ionotropic receptor NMDA type subunit 1)
- ADK (adenosine kinase)
- DCTN5 (dynactin subunit 5)
- MVP (major vault protein)
- NDE1 (nudE neurodevelopment protein 1)
- GABBR1 (gamma-aminobutyric acid type B receptor subunit 1)
- APP (amyloid beta precursor protein)
- GRIN2A (glutamate ionotropic receptor NMDA type subunit 2A)
- CHRNB2 (cholinergic receptor nicotinic beta 2 subunit)
- GRIA1 (glutamate ionotropic receptor AMPA type subunit 1)
- TNFRSF1A (TNF receptor superfamily member 1A)
- APOE (apolipoprotein E)
- TSPO (translocator protein)
- ABCC9 (ATP binding cassette subfamily C member 9)
- PRDX1 (peroxiredoxin 1)
- MED23 (mediator complex subunit 23)
- LCN2 (lipocalin 2)
- GFAP (glial fibrillary acidic protein)
- GLUL (glutamate-ammonia ligase)
- TARDBP (TAR DNA binding protein)
- TMED9 (transmembrane p24 trafficking protein 9)
- LAMC2 (laminin subunit gamma 2)
- NFKB1 (nuclear factor kappa B subunit 1)
- BDNF (brain derived neurotrophic factor)
- CSF2 (colony stimulating factor 2)
- CDK5R1 (cyclin dependent kinase 5 regulatory subunit 1)
- GRIK1 (glutamate ionotropic receptor kainate type subunit 1)
- NT5C (5', 3'-nucleotidase, cytosolic)
- ABCC1 (ATP binding cassette subfamily C member 1 (ABCC1 blood group))
- C9orf72 (C9orf72-SMCR8 complex subunit)
- MIR204 (microRNA 204)
- SLC16A1 (solute carrier family 16 member 1)
- HCN1 (hyperpolarization activated cyclic nucleotide gated potassium channel 1)
- SOX2 (SRY-box transcription factor 2)
- GRN (granulin precursor)
- TNF (tumor necrosis factor)
- NPY2R (neuropeptide Y receptor Y2)
- TMEM106B (transmembrane protein 106B)
- KLK1 (kallikrein 1)
- IL1B (interleukin 1 beta)
- RBFOX1 (RNA binding fox-1 homolog 1)
